Relations of Homo sapiens PBRM1 in MSigDB transcription factor motif sets, through Pathway Commons

PBRM1 has its expression controlled by AR; ARNT; BPTF; E2F1; E2F4; E4F1; GTF3A; IL10; LEF1; MAX; MEIS1; MYC; MYOD1; PAX3; TCF3; TFDP1; TFDP2; TGIF1.